cellular response to superoxide (GO:0071451)
Caenorhabditis elegans, WormEnrichr library GO Biological Process AutoRIF

Set type: genes linked to the term through PubMed papers that mention both

Genes (41):
- age-1 (Phosphatidylinositol 3-kinase age-1)
- atfs-1 (Stress activated transcription factor atfs-1)
- ced-13 (uncharacterized protein)
- ced-9 (Apoptosis regulator ced-9)
- cup-5 (Polycystin cation channel PKD1/PKD2 domain-containing protein)
- daf-16 (Forkhead box protein O)
- daf-2 (Insulin-like receptor subunit beta;Protein kinase domain-containing protein;receptor protein-tyrosine kinase)
- daf-7 (Dauer larva development regulatory growth factor daf-7)
- eat-2 (Neuronal acetylcholine receptor subunit eat-2)
- gcy-22 (Receptor-type guanylate cyclase gcy-22)
- gcy-5 (Receptor-type guanylate cyclase gcy-5)
- gsk-3 (Glycogen synthase kinase-3)
- hif-1 (Hypoxia-inducible factor 1;PAS domain-containing protein)
- hsf-1 (Heat shock transcription factor hsf-1)
- hsp-16.2 (Heat shock protein hsp-16.2;SHSP domain-containing protein)
- iff-1 (Eukaryotic translation initiation factor 5A;Eukaryotic translation initiation factor 5A-1;Translation elongation factor IF5A C-terminal domain-containing protein)
- isp-1 (Cytochrome b-c1 complex subunit Rieske, mitochondrial)
- jkk-1 (Dual specificity mitogen-activated protein kinase kinase jkk-1)
- jnk-1 (Stress-activated protein kinase jnk-1)
- mev-1 (Succinate dehydrogenase cytochrome b560 subunit, mitochondrial)
- mkk-4 (MAP kinase kinase mkk-4)
- mlc-1 (Myosin regulatory light chain 1)
- mth-1 (GPS domain-containing protein)
- mtl-2 (Metallothionein-2)
- ndx-1 (Putative nudix hydrolase 1)
- nekl-2 (Serine/threonine-protein kinase nekl-2)
- npr-1 (Neuropeptide receptor npr-1)
- nuo-6 (NADH dehydrogenase)
- oxi-1 (Ubiquitin-protein ligase E3B)
- pdhk-2 (putative)
- pmk-1 (Mitogen-activated protein kinase pmk-1)
- prdx-3 (putative peroxiredoxin prdx-3)
- rho-1 (Ras-like GTP-binding protein rhoA)
- rol-6 (Cuticle collagen rol-6)
- rpl-18 (Large ribosomal subunit protein eL18)
- sir-2.1 (NAD-dependent protein deacetylase sir-2.1)
- skn-1 (BZIP domain-containing protein;Protein skinhead-1)
- sod-3 (Superoxide dismutase)
- sod-5 (Superoxide dismutase)
- tin-9.1 (Mitochondrial import inner membrane translocase subunit Tim9)
- Y94H6A.7 (Low molecular weight phosphotyrosine protein phosphatase)
